Organism: Drosophila melanogaster
Source: FlyBase signaling pathways

Members (47):
Akap200 amrt amx aspr baz bisc dx E(spl)m2-BFM ebi ed Ehbp1 eIF3f1 eIF3h EndoGI Fkbp14 fng Gmd hbs Hipk htk Imp Kul lqf mask mib1
mir-1 mir-125 mir-279 mir-305 mir-996 mir-ban Mnr mRpL4 Nak Ndfip neur Nle O-fut1 rumi Sirt1 sno spdo Tsp26A Tsp3A Tsp86D Usp10 wap

Pathway: Positive regulators of notch signaling pathway (NTCH-P)
Identifier: FBgg0001069
Parent terms: subgroup of Notch signaling pathway (NTCH)
